# ubiquitin-modified protein reader activity

Organism: Danio rerio
Source: Gene Ontology annotations
Aspect: molecular function
Evidence codes: IBA biological aspect of ancestor; IEA electronic annotation; ISS sequence or structural similarity

A molecular adaptor recognizes and binds a target protein containing a ubiquitination modification and brings the target protein into contact with another protein to allow those proteins to function in a coordinated way.

Genes annotated directly (4):
- ankrd13a (ankyrin repeat domain 13A): enables, IBA; IEA
- ankrd13b (ankyrin repeat domain 13B): enables, IBA; IEA
- ankrd13d (ankyrin repeat domain 13D): enables, IBA; IEA
- fan1 (FANCD2 and FANCI associated nuclease 1): enables, ISS

Further genes annotated to more specific terms (2):
uimc1, dnajc2

Identifier: GO:0140036
Synonyms: ubiquitin-dependent protein binding
Parent terms: is a ubiquitin-like protein reader activity
Child terms with annotated genes: ubiquitin-modified histone reader activity (2)
